Set: modulator
Species: Homo sapiens
Database: Harmonizome dataset GeneRIF Biological Term Annotations
Set type: biological term
Association: gene-biological term associations from literature-supported statements describing functions of genes
Measurement: association by literature curation

Genes (491):
TNFRSF19, SCTR, FGF14, ANOS1, KLF4, ZAP70, BMP2, USF1, CD40LG, BLK, TNFAIP3, BIRC5, MPO, ATF3, CNTFR, MAPK14, SEMA3A, REST, SLIT2, DIABLO, ATP2B4, SYNCRIP, ERGIC1, SP1, NPPC,
FLT3, LTBP1, ST8SIA1, MTMR4, TRIM5, HMOX1, HDAC7, IFNG, LETM1, ESR2, SCN5A, APOE, GNAI1, CMKLR1, CALHM1, HRAS, CCN2, HNRNPK, CAV1, CCND1, INF2, AGER, LRP1B, IL6ST, PARVB,
PHF21A, STAR, PTGS2, MBD3, KCMF1, PRNP, PCSK9, HMGA1, ADIPOQ, DAB2IP, KLK6, NPY, PLA2G6, XCL1, PRTN3, TPH1, PLIN4, IL1RN, BDNF, SPHK1, NXNL2, PRKG1, CD79B, RARA, TYMP,
CARD6, RBM5, UCP1, LGALS9, BIRC2, CDH1, KLK3, NR0B1, TLR5, CCL20, EWSR1, STK17A, CNDP2, PMCH, SGPL1, TERT, ZNF395, ZIC2, PSIP1, CORO1A, IL20, USP10, ING4, MAP2K1, MMP14,
PLAU, MET, FOXQ1, NXNL1, PDIA2, NFKB1, CFLAR, LGR5, PPP2R1A, MMP2, AKT2, RCHY1, CHTOP, RB1CC1, BGN, ARHGAP24, DRAM1, MIR20A, NR2C1, PROC, CCL18, CTNNB1, ANGPTL3, AGT, CCDC26,
TXNRD1, PRKCE, VEGFA, F7, MAPK1, JUN, MYCN, RIMS1, DIRAS3, BCL6, CFAP251, MSR1, HIF3A, PRKN, SERPINE1, MYC, CD274, NHERF4, CREBBP, SMN2, FAP, BAK1, IKBKG, HOPX, GPI,
KHDRBS1, MERTK, E2F1, PITX2, LBP, ZNF76, S1PR1, ROMO1, BAG5, HDAC1, NOX4, NPS, KLK2, HSP90AA1, HDAC6, DBH, SCNN1G, PUM2, MTOR, CLDN4, HSPA4, SLC1A2, WIF1, STAP2, MIR30A,
CD27, ANPEP, IFIT3, F10, PSEN1, CETP, KLK1, BRCA1, PPIA, IL37, SOS1, TRPM4, BCL3, OPRM1, ERCC2, CCND3, CNTN1, NEU1, HPSE, TRIM21, FSCN1, TRIM14, NRG1, IL6, SOCS3,
MAOA, CASR, ESR1, MAP1LC3B, CREM, EPAS1, PLSCR3, GRM5, CLU, AKT1, HMGN2, DIAPH2, TNFSF12, GSK3B, PRKD1, LILRB2, STAMBP, F12, EZR, MARCKS, SHH, ADRA2A, MME, MCL1, VPS39,
CREB1, AGO2, FCER1A, CNR1, PRKCA, ERGIC2, IL18, ABCG2, DNAAF10, APP, TNFSF10, SNAI2, TCL1A, SMO, HP, RAC1, LGALS8, PLA2G10, CXCL8, GSTM1, PLD2, KITLG, RANBP9, TNFSF11, ELAVL1,
CXCR4, NDNF, CAV2, LRP1, KCNIP3, THBS1, BRCA2, IGF1R, LAT, DRAM2, ATM, C3, NOSIP, PTPN1, WT1, HNRNPD, PIK3R1, CHRNA7, RELA, NODAL, CD8A, HAMP, CLEC1B, CREG1, TGFB1,
SOX4, SDC3, ANXA7, ALDH2, CDKN1A, PLTP, DDX6, BAX, GNRHR, IGF1, RFC2, SCNN1B, ADA, BBC3, BCL2L11, EGFR, NR2C2, ICAM1, TP73, PTGER1, ADAM10, CASZ1, LEPQTL1, DCN, SLC6A4,
ARIH2, NUB1, CDK9, TNF, EPHX2, PRKCZ, MIR522, MIR23A, CAVIN1, SYK, COPS5, GZMK, HOXB13, IQGAP1, SIRT1, STUB1, CSNK2B, ILK, AR, ADRB2, AQP4, HBG2, PIWIL1, ADAMTS5, BDKRB2,
UCP2, JUND, AQP1, NLRP2, IL23R, MAPT, CTSB, FGF2, RACK1, CYBB, CDK4, IL17A, WDR35, P2RX7, PPARA, ADORA2B, BNIP1, CD44, ACE, MCPH1, TRPV1, TLR4, RAP1A, ITGB1, CAMP,
WNK1, PPM1B, IL17F, RNF111, SLC29A1, UGT8, HTR2B, RAB5A, PGPEP1, ZFP36, PGR, HFM1, MDM2, TP53, STAT5A, AIPL1, BTG2, HMGA2, OGG1, SEMA7A, PIH1D1, RAPGEF3, TLR2, BTF3, COMT,
CHGA, SNAP29, TCERG1L, PEBP1, EIF2AK1, YY1, TYK2, PINK1, TRPM6, DUSP12, TRPM8, TRPC1, SIT1, RRP1B, MKRN1, FASLG, RGS2, NR4A1, STAT1, ERBIN, GLIS2, TLR3, TNFSF13, ALYREF, PIN1,
LRP6, ERBB2, HMGB1, PRKCQ, PARP1, PPARG, EPHA5, SREBF1, IKBKB, PTK2, GZMA, HRK, ARNT, BAG4, WRNIP1, PLEKHF2, SFR1, PRKCD, SNCA, EPB41, GUCY1A1, CST3, AGTR1, USF2, RHOA,
UNC45A, CYP19A1, BSG, PLIN1, TXNIP, NEFH, IGFBP5, CD247, TNFSF13B, DDIT4, NR1H2, SMAD3, MIR337, PTX3, CDKN2A, SMAD1, SOD2, SLC6A3, RASSF1, CDK5, PML, HIF1A, PTBP1, SFPQ, KCNK2,
GLI1, GNRH1, REG4, SOD1, VPS28, SMAD2, CD8B, C5, ABCB1, CTSG, DHFR, INS, PIAS3, PTPRG, DDB2, E2F2, GRM1, IHH, STIM1, MIR542, RNF186, TALDO1, NFIL3, LMNA, PTGR1,
NCOR1, CASP8, RPAP3, LIF, RLN2, ABCD2, PROS1, LINS1, PRMT1, MIR34A, HDAC4, GSTP1, VWF, BECN1, NR1H3, AFDN
